Cell type: Stem cell, Mammary gland
Species: Homo sapiens
Database: CellMarker 2.0
Cell Ontology: CL:0000034
Papers: Procr functions as a signaling receptor and is essential for the maintenance and self-renewal of mammary stem cells. Cell reports 2022 (PMID 35320720)
Tissue: Mammary gland
Condition: normal

Marker genes (1):
- PROCR (protein C receptor): review (PMID 35320720)
